# histone H3 acetyltransferase activity

Organism: Dictyostelium discoideum
Source: Gene Ontology annotations
Aspect: molecular function
Evidence codes: IBA biological aspect of ancestor

Catalysis of the reaction: acetyl-CoA + histone H3 = CoA + acetyl-histone H3.

Genes annotated directly (1):
- gcn5 (GCN5-related N-acetyltransferase): enables, IBA

Identifier: GO:0010484
Synonyms: H3 histone acetylase activity; H3 histone acetyltransferase activity
Parent terms: is a histone acetyltransferase activity
